Organism: Caenorhabditis elegans
Source: WormEnrichr library Gene Interaction Hubs BioGRID 2018
Set type: interaction partners of the named gene

Genes (9):
let-23, sma-6, daf-2, let-756, let-60, bar-1, egl-15, glp-1, lin-35

Set: prx-5
